microRNA set: IKBKAP
Species: Homo sapiens
Database: miEAA, NPInter mature

microRNAs (12):
hsa-miR-342-3p, hsa-miR-144-3p, hsa-miR-3123, hsa-miR-93-3p, hsa-miR-502-3p, hsa-miR-494-3p, hsa-miR-16-1-3p, hsa-miR-33b-3p, hsa-miR-425-3p, hsa-miR-4261, hsa-miR-573, hsa-miR-4305
